# ABL2

Organism: Homo sapiens
Source: Harmonizome dataset PhosphoSitePlus Substrates of Kinases
Set type: kinase
Association: substrate-kinase associations from low-throughput or high-throughput phosphoproteomics data
Measurement: association by data aggregation

ABL proto-oncogene 2, non-receptor tyrosine kinase. This gene encodes a member of the Abelson family of nonreceptor tyrosine protein kinases. The protein is highly similar to the c-abl oncogene 1 protein, including the tyrosine kinase, SH2 and SH3 domains, and it plays a role in cytoskeletal rearrangements through its C-terminal F-actin- and microtubule-binding sequences. This gene is expressed in both normal and tumor cells, and is involved in translocation with the ets variant 6 gene in leukemia. Multiple alternatively spliced transcript variants encoding different protein isoforms have been found for this gene. [provided by RefSeq, Nov 2009] (NCBI Entrez Gene Database, 27)

Genes (14):
ABL2 CAT CEBPB CRK GPX1 ITGB1 LGALS3 MAPT PDGFRB PSMA7 PTPN11 RIN1 SIVA1 WASL

Link: http://www.ncbi.nlm.nih.gov/gene/27
